Organism: Macaca mulatta
Source: Gene Ontology annotations
Aspect: biological process
Evidence codes: IBA biological aspect of ancestor; IEA electronic annotation

Genes annotated directly (1):
- TERF2 (telomeric repeat binding factor 2): involved in, IBA; IEA

GO term: negative regulation of telomere maintenance via recombination
Any process that stops, prevents, or reduces the frequency, rate or extent of a recombinational process involved in the maintenance of proper telomeric length.
Identifier: GO:0032208
Synonyms: down regulation of telomere maintenance via recombination; down-regulation of telomere maintenance via recombination; downregulation of telomere maintenance via recombination
Parent terms: is a negative regulation of telomere maintenance; is a regulation of telomere maintenance via recombination; is a negative regulation of mitotic recombination; is a negative regulation of DNA recombination at telomere
Regulates: negatively regulates telomere maintenance via recombination
